Organism: Homo sapiens
Source: ChEA3 tissue library, retina
Content: genes co-expressed with the factor in samples of this tissue

Co-expressed genes (300):
LIMD2, RPL27, EDC3, MED24, TBCD, UBTF, NT5DC2, LRRC75A, RPL19, NOP10, EXOC7, STRADA, TRMT1, TRAF4, RAC3, ZNF646, ZNF710, NUP85, STARD3, TRIM28, DOT1L, RPL4, DYNLL1, PAFAH1B3, CBX2,
PCED1A, ZNF48, TOP3B, PAGR1, FBL, XRCC1, POMT2, RP13-608F4.5, QARS, JPT1, MTA1, RPL10, APEX1, RTL6, RPL39, RBM4, NARF, RPL38, HDHD5, RBM15B, UBFD1, CDAN1, AARSD1, WDR6, RPL36A,
TBC1D16, RPS19, CARM1, TAF1C, MRPL45, FAM32A, SNRPD2, RPL17, TSC2, CENPV, RPS17, MKS1, SMARCA4, DUS1L, ATP5MC2, RPS15A, RPL10A, RPL23A, QTRT1, SGSM2, RPL37A, BCRP3, NPEPL1, MAN2C1, SUMO2,
PI4KAP2, PRPF19, RPL23, SNRPA, SSBP4, PIH1D1, STRN4, EDC4, RPL13A, RPS10, RPS11, NOL11, BRME1, RNF5, AAAS, PTOV1, EHMT2, SARS2, VPS72, SNRPC, HEXD, RPL18A, SNRPE, NAT9, RPL18,
WDR83OS, KATNB1, SREBF2, CSNK1E, NT5C3B, RPL29, EEF1G, TMEM97, RPS20, ADSL, PATZ1, DVL2, FAM171A2, FBXL19, TUBB3, NUP62, TOMM5, BTBD17, PBX4, RPL7A, E2F1, RPAP1, LRRC45, BLMH, RALGDS,
POLG, SAP30BP, SUPT4H1, NIPSNAP1, RPS7, RPL35A, B4GALT2, DOK4, CCDC78, PXMP2, RPL32, RPL3, HSBP1, POLDIP3, CENPT, PSMG2, EXOSC5, EFTUD2, TM6SF2, PLCG1, MYL6B, ZMIZ2, IMPDH2, CHTF8, DXO,
KPTN, PHF23, LLGL1, NKIRAS2, DELE1, SMG8, AUP1, HIC2, PSMA4, SEC61B, EIF3L, KMT5C, DGCR8, RPL15, RPS23, SMARCD1, LRP5, APH1A, KIF22, MSTO1, DYNLT1, MAGED4, RPS29, RPL30, SULT1A3,
NEURL4, DLL3, ELP5, UBA52, TMEM101, MRPL38, ZNF689, RPL26, MAPK7, NRM, KMT2B, RPL37, U2AF2, SMPD4, SRSF2, ADAMTS7P1, ZGLP1, LPAR2, RING1, PSMB7, SNRNP25, FDPS, CDK3, NCAPH2, RACK1,
RECQL5, CCDC188, PHB2, CCDC167, GRAMD1A, MRPL27, GPS1, KCTD17, RPL24, SRRT, MFNG, ZBTB12, MAGED4B, XPO6, IDH2, CIB2, SMARCB1, GDI2, DUS3L, TRMT2A, SH2B1, PRRC2A, SAMD10, RPL6, SENP3,
B4GALT3, RPS5, POLDIP2, LSM7, INTS14, MAU2, TATDN2, BABAM1, WDR5, TRO, PHF5A, SNRNP70, PDIA2, WRAP53, RPL14, FAM171A1, GDPD3, SLC25A10, RPS12, RXRB, SLC25A29, PSMB4, INTS11, SYMPK, RNF44,
PFDN6, CIAO2A, PELP1, EIF4A1, TEPSIN, CCT8, USP21, CLEC18A, SGSM3, H3P6, RPS28, BTF3, PDCD2L, RBM10, PGS1, RPL27A, RBFA, GOLGA2P7, SUGP1, RPS2, BAG6, ATF6B, RPS18, AKT1, B4GALNT4,
ACACA, SRSF1, SRC, CCDC61, FGD1, PSENEN, POLR1H, PIGU, OPRL1, RTRAF, RPLP2, COG4, HAUS1, RPS8, ATP5F1E, AGPAT1, RAB26, SF3B6, DLST, TP53I13, ILF3, SCO2, GCDH, LZTR1, PDCD5

Transcription factor: MAZ (MYC associated zinc finger protein)
